Disease: Joubert syndrome with orofaciodigital defect
Species: Mus musculus
Database: Alliance of Genome Resources disease annotations
Description: A Joubert syndrome that is characterized by orofaciodigital defect.
Identifier: DOID:0060376
Synonyms: OFD6; OFDS VI; oral-facial-digital syndrome, type 6; Oral-Facial-Digital Syndrome, Type VI; Orofaciodigital syndrome 6; OROFACIODIGITAL SYNDROME TYPE 6
Parent terms: is a Joubert syndrome; is a orofaciodigital syndrome
Evidence codes: IEA electronic annotation

Associated genes (1):
- Cplane1 (ciliogenesis and planar polarity effector 1): implicated via orthology, IEA based on CPLANE1 (Hsa)
